VA11
Caenorhabditis elegans, WormBase anatomy annotations

Ventral cord motor neuron, innervates ventral body muscles

Identifier: WBbt:0004647
Parent terms: is a ventral cord neuron; is a VA neuron

Genes expressed here (29):
- ant-1.3 (ADP/ATP translocase): WBPaper00031899
- F38B6.2 (uncharacterized protein): enriched, WBPaper00061651; WBPaper00066550
- avr-15 (Ig-like domain-containing protein;Neurotransmitter-gated ion-channel transmembrane domain-containing protein): WBPaper00051453 | enriched, WBPaper00066550
- unc-4 (Homeobox protein unc-4): WBPaper00060123 | enriched, WBPaper00061651; WBPaper00065841
- flp-18 (SVPGVLRF-amide 3): WBPaper00051453; WBPaper00060815 | enriched, WBPaper00066550
- unc-62 (Homeobox protein unc-62): WBPaper00060123 | enriched, WBPaper00061651
- cho-1 (High-affinity choline transporter 1): WBPaper00049020 | enriched, WBPaper00061651; WBPaper00065841
- lin-29 (C2H2-type domain-containing protein;Zinc finger transcription factor lin-29): WBPaper00003403
- sra-36 (G_PROTEIN_RECEP_F1_2 domain-containing protein): WBPaper00051453; WBPaper00053510
- bnc-1 (Basonuclin zinc finger protein homolog): WBPaper00051453 | enriched, WBPaper00061651; WBPaper00065841
- tent-5 (polynucleotide adenylyltransferase): enriched, WBPaper00061651; WBPaper00066550
- lin-39 (Homeobox protein lin-39): WBPaper00059042 | enriched, WBPaper00065841
- unc-54 (Myosin-4): enriched, WBPaper00061651; WBPaper00066550
- ant-1.4 (ADP/ATP translocase): WBPaper00031899
- ceh-13 (Homeobox protein ceh-13): WBPaper00060123 | enriched, WBPaper00065841
- acr-2 (Acetylcholine receptor subunit beta-type acr-2): WBPaper00060815 | enriched, WBPaper00061651; WBPaper00065841
- unc-42 (Homeobox protein unc-42): WBPaper00003555
- del-1 (Amiloride-sensitive sodium channel subunit alpha;Degenerin del-1): WBPaper00051453 | enriched, WBPaper00065841
- pag-3 (Zinc finger protein GFI1 homolog pag-3): WBPaper00002800; WBPaper00005229 | enriched, WBPaper00066550
- unc-17 (Vesicular acetylcholine transporter unc-17): WBPaper00049020 | enriched, WBPaper00065841
- vab-3 (Paired box protein 6 homolog): WBPaper00060123 | enriched, WBPaper00066550
- dbl-1 (Protein dbl-1): WBPaper00003401 | enriched, WBPaper00065841
- nmgp-1 (Neuronal Membrane GlycoProtein): WBPaper00062210
- unc-6 (Netrin unc-6): WBPaper00002378 | enriched, WBPaper00065841
- mab-5 (Homeobox protein mab-5): WBPaper00060123; WBPaper00062521 | enriched, WBPaper00065841; WBPaper00066550
- lin-41 (Protein lin-41): WBPaper00061922
- exc-7 (RRM domain-containing protein): WBPaper00058767 | enriched, WBPaper00061651
- ace-2 (Carboxylic ester hydrolase): WBPaper00049020
- cfi-1 (AT-rich interactive domain-containing protein cfi-1): WBPaper00051453

Genes expressed here: WBPaper00060123 (18):
- ceh-100 (Homeobox domain-containing protein)
- ceh-18 (Homeobox protein ceh-18;POU domain protein)
- ceh-20 (Homeobox protein ceh-20)
- ceh-21 (Homeobox protein ceh-21)
- ceh-30 (Homeobox protein ceh-30)
- ceh-38 (Homeobox protein ceh-38;One cut domain family member)
- ceh-39 (Homeobox protein ceh-39)
- ceh-41 (Homeobox domain-containing protein)
- ceh-44 (Homeobox protein cut-like ceh-44)
- ceh-48 (One cut domain family member)
- ceh-58 (Homeobox domain-containing protein)
- ceh-74 (Homeobox domain-containing protein)
- ceh-82 (Homeobox domain-containing protein)
- ceh-88 (Homeobox domain-containing protein)
- ceh-89 (Homeodomain-only protein)
- mec-3 (Mechanosensory protein 3)
- nsy-7 (Transcription factor nsy-7)
- zfh-2 (Zinc Finger and Homeobox;Zinc finger homeobox protein 4;Zinc finger protein)

Genes expressed here: enriched, WBPaper00061651; WBPaper00065841 (40):
C01C4.3 C13A2.12 cle-1 F08D12.12 F08G5.3 F22B5.4 F47D12.3 F52A8.3 gar-2 gem-4 glb-22 hex-1 K07C11.7 K09E4.4 K09F6.10 lgc-31 lgc-36 madd-4 nanp-1 nlp-13 nlp-15 nlp-58 nlp-9 oig-5 sfrp-1
T19C3.3 T28D6.5 tsp-7 ttr-52 twk-30 twk-40 twk-43 twk-48 twk-49 unc-41 VM106R.1 Y53F4B.51 ZC155.2 ZK622.5 zyx-1

Genes expressed here: enriched, WBPaper00061651 (44):
ftt-2, W02C12.2, eat-6, enol-1, gpr-158, tos-1, Y55B1BR.6, ric-4, hsp-16.11, lin-15A, oaz-1, tba-2, soem-1, unc-115, mec-12, frm-1, snt-1, T10B5.4, kin-1, aldo-1, rab-3, his-72, his-24, gpd-2, C30E1.9,
lin-15B, W05H12.1, F38B6.17, mfsd-6, C08G9.1, F43C9.2, pck-1, F32B4.5, vps-25, xbp-1, nlp-71, unc-69, tpan-1, blos-2, unc-80, hsp-70, K09F6.13, Y43F8B.2, cpx-1

Genes expressed here: enriched, WBPaper00061651; WBPaper00065841; WBPaper00066550 (5):
- pqn-52 (DUF1080 domain-containing protein)
- nlp-21 (Neuropeptide-Like Protein)
- Y119C1B.3 (Transmembrane protein 26)
- nssp-12 (Neuropeptide-Like Protein)
- nssp-78 (Accessory protein 7b;Zf-C5HC2 domain-containing protein)

Genes expressed here: enriched, WBPaper00065841 (134):
acc-4 acr-14 acr-19 acs-2 acs-20 acs-24 agr-1 arrd-26 asic-1 asp-9 B0563.18 bar-1 C18B2.2 C26D10.6 C26G2.2 C44H4.6 C45G9.8 C47E8.3 C54G7.1 ccb-2 ceh-12 cest-19 cha-1 col-130 cpd-2
cpg-7 cut-3 cutl-19 cyts-1 dop-3 F02A9.1 F08F3.1 F08G5.19 F10C2.3 F11C1.4 F21D5.9 F22F1.2 F29B9.12 F54E4.4 F55C5.6 F59A6.2 F59A7.14 fbxb-67 fbxb-69 flp-32 frpr-5 gab-1 glb-7 gnrr-1 gnrr-4
gopc-1 gpdh-1 gtnt-3 H14E04.2 H43I07.4 hecw-1 hhat-1 hot-2 hot-6 hot-8 hpo-30 iglr-1 jnk-1 K01A11.1 K01A11.8 K03H6.5 K09F6.15 K09F6.6 K09F6.9 kvs-1 lgc-37 lgc-4 lin-2 linc-35 lron-5
M03E7.1 marc-5 mctp-1 mec-1 mec-9 mgl-3 mig-1 mom-5 ncam-1 ndnf-1 npr-37 npr-5 nssp-20 pry-1 R07D5.2 R10E11.5 rhgf-1 rrc-1 rsa-2 smd-1 sod-4 sto-6 syg-2 T05C1.2 T08G5.13
T10C6.7 T13H5.1 tag-180 talp-3 tlp-1 trhr-1 trp-1 twk-13 twk-29 twk-35 twk-39 twk-46 twk-7 ugt-65 unc-3 unc-49 unc-75 unc-77 vab-23 vnut-1 Y18H1A.18 Y32F6A.4 Y37F4.1 Y46D2A.1 Y46D2A.6
Y53F4B.12 Y72A10A.1 Y73E7A.3 Y92H12BL.4 zig-8 ZK1067.4 ZK54.3 ZK673.11 ztf-26

Genes expressed here: enriched, WBPaper00065841; WBPaper00066550 (9):
dop-5 zag-1 nep-21 C15F1.2 nssp-11 F53F8.6 lgc-38 T23G4.2 lgc-35

Genes expressed here: enriched, WBPaper00066550 (72):
kcnl-1, nssp-91, tag-196, unc-82, fmi-1, sbt-1, mrpl-24, lin-17, T23F6.5, insc-1, rfl-1, daf-11, rhgf-2, nhr-199, C06C3.11, gbf-1, C09D4.1, bug-1, pfas-1, acr-21, akap-1, dbd-14, F56D6.17, tsp-14, egl-21,
T25B9.3, B0563.6, acr-20, ell-1, F56H9.2, nlp-1, klp-15, F54G2.1, npr-7, istr-1, mtm-6, cutl-17, nlp-11, Y43F8C.11, gnrr-2, Y34B4A.4, kvs-2, R12B2.8, srab-26, srh-48, F54C9.7, clc-19, poml-2, nep-26, pmp-3,
knl-1, E02A10.3, apr-1, clc-20, Y71A12C.2, glb-21, C50C3.5, egl-3, chdp-1, ZK353.10, gar-1, lbp-9, pghm-1, K05F6.4, bath-15, F56D6.8, cdk-11.1, cav-1, acc-1, ZK380.6, ZK84.1, pod-1
